positive regulation of anther dehiscence (GO:0120195)
Arabidopsis thaliana, miEAA, GO Annotations indirect mature

microRNAs (3):
ath-miR160b, ath-miR160c-5p, ath-miR160a-5p
